# Oligodendrocytes, Muller glia

Organism: Gallus gallus
Source: singleCellBase
Tissue: Muller glia

Markers, PMID 33004674 (8):
- MBP (myelin basic protein)
- MOG (myelin oligodendrocyte glycoprotein)
- ENPP2 (ectonucleotide pyrophosphatase/phosphodiesterase 2)
- FGFR2 (fibroblast growth factor receptor 2)
- UGT8 (UDP glycosyltransferase 8)
- TGFB3 (transforming growth factor beta 3)
- TMEM278 (transmembrane protein 278)
- OLIG2 (oligodendrocyte lineage transcription factor 2)

Papers: Gene regulatory networks controlling vertebrate retinal regeneration
